Organism: Homo sapiens
Source: Enrichr library Rummagene kinases
Set type: gene sets mined from supplementary tables of open-access papers
Resource: https://rummagene.com/

Genes (275):
RRM1, YWHAG, DNA2, ASCC3, GTF2H1, PALB2, XRCC5, MBD4, RAD1, LIG4, RECQL, BABAM2, PTEN, SETMAR, FANCI, PLK3, NTHL1, EME1, POLE, POLH, DCLRE1C, XPC, ENDOV, RAD9A, RAD23A,
NUDT18, POLD2, PARP4, RRM2B, NEIL1, GTF2H2C, ATRIP, HUS1, XRCC3, BRCA1, MAD2L2, CETN2, ERCC8, POLD3, CUL5, PAXIP1, CCNH, CDC25C, GTF2H2C_2, FANCA, CUL3, NEIL3, ATRX, PARP2, PLRG1,
APLF, PPP4C, FAN1, H2AX, POLN, DCLRE1A, ELOB, RMI1, RPA3, SPO11, GADD45G, RIF1, CHAF1A, PER1, CDK7, FANCF, INO80, POLQ, TREX1, MPLKIP, PMS1, TOP3A, TOPBP1, MRPL40, GTF2H5,
USP1, NSMCE4A, SMARCA4, MLH1, TCEA1, GADD45A, MRE11, NHEJ1, ATR, KAT5, RPA2, RFC3, RAD51B, APEX1, ERCC5, RRM2, ERCC1, APTX, NABP2, FEN1, BLM, NFATC2IP, GTF2H4, RNMT, DDB2,
ELOC, POLI, NSMCE3, RMI2, TP53, UNG, SWSAP1, DNTT, SLX4, EXO1, BRCA2, HLTF, ABRAXAS1, HERC2, POLD4, WRN, MDC1, MNAT1, XRCC4, MORF4L1, MUTYH, SOX4, TTK, POLG, RFC1,
ERCC2, DDB1, XPA, UBE2NL, RAD51, UBE2A, RFC2, FANCE, SMARCAD1, XRCC2, NUDT15, TP53BP1, MSH2, CUL4A, FANCC, ALKBH2, PRKDC, TDP2, UVSSA, FANCB, CHEK1, MUS81, NEIL2, IDH1, RPA1,
POLK, SMUG1, RAD51C, UBE2B, WDR48, AEN, RFC5, BRIP1, NSMCE2, GTF2H2, WEE1, PARP3, EXO5, POLM, BARD1, RAD18, RNF4, CLK2, PARG, MSH3, FAAP100, RDM1, DMC1, HELQ, POLB,
NUDT1, EID3, RECQL5, PPP4R1, FANCD2, RAD51D, TELO2, XAB2, PPP4R2, REV3L, PCNA, HFM1, UIMC1, PARP1, UBE2N, MGMT, TREX2, ATM, POLE3, CDC25B, RNF169, PARPBP, BCAS2, MPG, SWI5,
ELOA, FANCM, ERCC3, SLX1A, POLE2, CHEK2, DUT, RBX1, POLE4, ZSWIM7, RAD23B, ALKBH1, UBE2T, CDC5L, SLX1B, GEN1, OGG1, TYMS, SMARCC1, HES1, RECQL4, SHPRH, RAD54B, PNKP, YWHAE,
DCLRE1B, NSMCE1, SMC6, MLH3, NBN, RAD50, FANCL, RFC4, POLA1, SPRTN, PPP4R4, LIG1, RAD54L, LIG3, YWHAB, RNF8, MSH6, FAAP24, REV1, RTEL1, RAD17, ERCC6, BABAM1, APEX2, MMS19,
SMC5, BRCC3, RAD52, XRCC1, FAAP20, TDG, RBBP8, TOP3B, UBE2V2, RAD9B, TDP1, HMGB2, GTF2H3, FANCG, RNF168, CDC25A, POLL, POLD1, PRPF19, HMGB1, EME2, ALKBH3, XRCC6, ERCC4, PMS2

Gene list: PMC7062285-pcbi.1007701.s012.xlsx-DDR-Gene Symbol DDR1
Study: PMC7062285
